GO term: pH-gated chloride channel activity
Species: Rattus norvegicus
Database: Gene Ontology annotations
Description: A gated channel activity that enables the transmembrane transfer of a chloride ion by a channel that opens in response to a change in pH.
Identifier: GO:0061797
Parent terms: is a chloride channel activity; is a ligand-gated monoatomic anion channel activity; is a pH-gated monoatomic ion channel activity
Aspect: molecular function
Evidence codes: IBA biological aspect of ancestor; IDA direct assay; IEA electronic annotation; ISO sequence orthology; ISS sequence or structural similarity

Genes annotated directly (2):
- Aqp6 (aquaporin 6): enables, IDA PMID:10647010; IBA
- Pacc1 (proton activated chloride channel 1): enables, ISS; IEA; ISO
